Organism: Rattus norvegicus
Source: Alliance of Genome Resources disease annotations
Further genes annotated only to more specific terms: 306
Evidence codes: IEA electronic annotation

Associated genes (2):
- Drd4 (dopamine receptor D4): marker via orthology, IEA based on DRD4 (Hsa)
- Drd5 (dopamine receptor D5): marker via orthology, IEA based on DRD5 (Hsa)

Disease: pervasive developmental disorder
A developmental disorder of mental health that refers to a group of five disorders characterized by impairments in socialization and communication, as well as restricted interests and repetitive behaviors.
Identifier: DOID:0060040
Synonyms: pervasive child development disorders; pervasive development disorder; pervasive development disorders
Parent terms: is a developmental disorder of mental health; is a Neurodevelopmental Disorders
Child terms with annotated genes: autism spectrum disorder (303); congenital variant of Rett syndrome (1); Rett syndrome (4)
